GO term: granzyme-mediated programmed cell death signaling pathway
Species: Bos taurus
Database: Gene Ontology annotations
Description: The series of molecular signals induced by granzymes which triggers the cell death of a cell. The pathway starts with reception of a granzyme signal, and ends when the execution phase of cell death is triggered. Granzymes are serine proteases that are secreted by cytotoxic T cells and natural killer cells to induce cell death in target cells.
Identifier: GO:0140507
Parent terms: is a signal transduction; part of programmed cell death
Aspect: biological process
Evidence codes: IBA biological aspect of ancestor; IEA electronic annotation; ISS sequence or structural similarity

Genes annotated directly (5):
- GZMO (granyme O): involved in, ISS; IBA
- LAMP1 (lysosomal associated membrane protein 1): involved in, IEA
- NKG7 (natural killer cell granule protein 7): involved in, ISS
- PRF1 (perforin 1): involved in, IEA
- SRGN (serglycin): involved in, IEA

Genes annotated directly: involved in, IBA (6):
A0A3Q1MEU3, GZMB, GZMK, LOC100125946, LOC505326, LOC508858
